# OCI-M2

Organism: Homo sapiens
Source: Harmonizome dataset Klijn et al., Nat. Biotechnol., 2015 Cell Line Gene Expression Profiles
Set type: cell line
Association: gene-cell line associations by differential expression of gene across cell lines
Measurement: gene expression by RNA-seq

Human acute myelocytic leukemia cell line; established in 1984 from the leukemic cells of a 56-year-old patient with erythroleukemia, AML-M6, representing the end stage of a previously identified myelodysplastic syndrome. (BRENDA Tissue and Enzyme Source Ontology, BTO_0004623)

High expression (1639):
CDC37, PROSER2-AS1, ZNF383, MYLK4, ZNF490, ZNF420, P2RY11, TMED1, ZNF627, ELOF1, ZNF783, UBE3D, GP6, ZNF700, ZNF136, EIF3G, LY6G5C, ANGPTL6, DCAF15, WRN, ZNF566, TIMM29, MIR1181, YJU2B, ETV2,
CARD8-AS1, DOCK6, ZNF461, ECSIT, RCOR1, ZNF433, IFIT5, ZNF573, ZNF20, ZNF442, NOSTRIN, ZNF585A, CC2D1A, ZNF625-ZNF20, STXBP5, MAP3K15, ZNF564, GMFG, DIP2A, ZNF850, RUFY1, ZNF567, ZNF607, ZNF440, ZNF282,
QTRT1, ZNF441, TMEM14C, KCNH2, PLA2G6, MRPL4, MCM3AP-AS1, SHFL, ZNF792, HDAC6, ZNF146, ABHD16A, DPY19L3, PPAN-P2RY11, CBS, GMPR, GRAMD1A, ZNF875, CARM1, UBA2, NCOA7, ZNF211, LIN37, PRKCSH, PQBP1,
ARRDC4, KEAP1, KMT2B, SMARCA4, PRMT2, YIPF2, WDR45, PPAN, RCBTB2, TMEM69, MPIG6B, ZNF419, WDR83, ZNF518A, ZNF529, LCOR, ILF3, ZNF709, UBE2G2, ATG4D, ZNF439, LSM14A, C19orf53, DNM2, ZNF274,
RHEBL1, LCA5, KIAA1586, KRI1, POLR1HASP, TMC6, EEF1E1, ZC3H12B, ZNF585B, ZNF260, DNMT1, ZRANB3, SPIN4, ZNF333, PARP12, PCNT, EIF3E, ZNF527, SUFU, MCM3AP, RRP1, EPOR, ZNF571-AS1, ATXN3, TTC7B,
MIS18BP1, CEBPG, CHERP, GPATCH1, CARD8, ZNF571, WEE2-AS1, PIK3CB, ZGLP1, H3C4, MGC27345, KCNK6, PDZD8, MOB1B, COLGALT2, PRKAB1, RRP1B, RRAGB, WDR83OS, ZNF493, H2AC6, ZNF670, FDX2, H2BC12, TOP1MT,
ILF3-DT, LOC100379224, CCDC25, AKAP19, H2AC7, ST3GAL2, MRI1, TMEM91, URI1, INTS9, STK26, IFITM1, MSN, H2BC17, RPL8, PBX2, ZNF134, RFESD, NDUFV3, PWP2, LDB1, U2AF1, TYK2, RAB27B, BMP2K,
SPATC1L, C19orf44, AMMECR1, KCTD15, GARRE1, MATN1, TRAPPC10, WARS1, SLC13A3, ZNF181, SLC4A1, BRME1, RAVER1, SIN3B, MORC3, PSMG1, ZNF451, ATP7B, NUP43, ATP6V0A2, LSM8, PDCD2, LARS1, ZNF329, APOC1,
LOC100293044, LATS1, EEF1E1-BLOC1S5, SWSAP1, GATD3, LOC100130691, RPL23AP53, TNPO2, EMID1, CLCN4, UTP14C, STXBP5-AS1, ZNF565, APBA1, FBXW9, FAM117A, ZNF224, AGPAT5, CASS4, YOD1, ZCCHC3, ITGA2B, ULBP1, LDLRAD3, SARS2,
RBM28, NOL4L, LINC01011, RREB1, PCGF6, ZMYM3, MAP3K7, DHPS, IQUB, ZNF614, XRN2, ZNF302, GLUD2, ZNF616, ZNF222, ADAM32, SLC2A4, ZNF473, TRANK1, FAM24B-CUZD1, ZNF599, MIR1182, ZNF763, LOC100506469, SDE2,
USP27X, STON2, CCNB1IP1, MED26, AFG1L, RIPOR3, GRB10, PDCD2L, ZNF277, LTV1, HHEX, FAAP24, TIGD7, HLCS, E2F3, BCL6B, RBM42, ZNF223, ZNF610, EPS15L1, BAIAP3, ZSCAN5A, SIGLEC10, ZUP1, SYCP2,
KLF10, LOC100506548, MTHFR, SLC25A37, ZNF674, PDE4A, AGPAT3, PCM1, BCOR, CDKL1, TUBE1, ZC3H14, ADAT2, MAN2A2, GART, ASH2L, ZNF833P, TAS2R5, ZFP14, CCDC62, CCNK, FAM89A, VPS50, RNF24, NLGN3,
MED12, NGDN, PLAG1, H2BC11, ZFYVE1, NUDT19, ADCK1, PPP1R12A, SAMTOR, STRIP1, USP15, FBXL13, ARID4A, IRF7, LAT, TRIR, ZNF391, PPHLN1, NPR3, KCND1, KIAA0586, ZNF799, SNW1, CFP, H2BC5,
MEIOB, CPSF1, PPIP5K2, MTSS1, PDCL3P4, APOE, TXNIP, ZNF773, ZNF85, GTF2E1, UROD, SLC35E1, ASIC3, ZNF416, KCNMB3, FAM32A, EXOC6, MAX, UXT, MAK, KIF9-AS1, GAB3, NUP205, TBL1X, H2BC6,
RNF32-DT, RRP12, ZNF284, PKLR, TFR2, ZNF100, IARS1, HINT3, HAUS8, CDC14A, MED23, POLR1H, ATXN2L, FBXO30, LOC100506844, SLC39A3, HSF2BP, DYRK1A, ZNF197, MRPL34, GAPDHS, ZSCAN5B, PSENEN, ANGEL1, TRMT5,
CHURC1, FOXP3, ESAM, COLQ, LOC399815, ZNF791, FPGT-TNNI3K, ZSWIM4, MPL, ALG11, ZNF30, ZNF777, TMEM147, ABCB7, MSL3, TNKS2, C19orf38, STAT3, ARHGEF9, CFAP221, RIOK1, MIR939, SCAF8, TNPO3, HEY1,
RILP, NFE2, SAP25, MINPP1, ZNF559-ZNF177, MAK16, STAT5A, RAP1B, ZNF726, MORC2, ZSCAN32, U2AF1L4, TEX14, ARHGAP19, ST7-OT3, PSTK, ZNF681, ZNF766, LMBR1L, TBC1D22B, AMER1, ARHGAP19-SLIT1, H2AC13, POLR3D, ZFR2,
MPP1, ZNF823, LYL1, FHIT, FHL3, ST7-AS2, ABCC4, HERC5, TP53RK, GEMIN2, PPP1R3B, PCK2, LETMD1, POP4, ZNF283, ACSM3, SP110, BRWD1, LEPR, CSNK2A2, GFOD1, TIMM9, DDX39A, TXNDC16, ZNF177,
HERC6, TDP1, CNOT7, USF2, PRKAR2B, GMPR2, ASPRV1, NFYA, PLSCR1, ZC3HC1, DNAJC6, ZNF708, XKR9, KIAA1143, MARK4, ZSWIM3, ZNF581, RFX1, ZNF425, H3C10, DMXL1, RAB8A, GCC1, ANK1, CSNK2A1,
ICAM5, BLTP3A, ING3, ZNF385A, SENP7, STAT5B, TRIM8, C19orf12, PRR3, ZNF845, ZFPM1, CCDC22, TVP23A, ZNF559, SMARCAL1, TBPL1, FTCD, PICALM, EGFL7, PRKD2, INTS6L, ZNF77, USP42, KLHL28, SNHG32,
GUSBP4, IQSEC2, RYBP, H2BC7, ZBED3-AS1, COPG2, IFIT3, N4BP2L1, WBP1L, GID4, ISG15, MIR4712, GET3, COX15, LOC728752, EIF2S3, MAU2, HDAC7, LOC100506321, STYX, NOM1, HIF1AN, IFIT1, LAGE3P1, VIPAS39,
PCED1A, METTL3, LINC00663, GRIK1, AXIN1, CDC5L, ZNF175, DYRK4, WDR59, RPS11, ZDHHC2, CMBL, SDHAF1, LPAR5, HNRNPLL, SRBD1, WRNIP1, PATL2, EIF3D, ASNS, FRAT2, PIGH, PCCB, GOPC, ZNF254,
RPP30, FCF1, ARAF, RPS16, H2BC15, SENP6, WASH2P, ZNF141, RPSA2, REST, GET1, NOXRED1, DIAPH1, NSMAF, IFT74, RAB2B, ZNF558, INKA1, ENTPD1, WDR48, BTAF1, FBL, MYOM1, ZNF212, IFI6,
SCML2, UBN2, ZNF221, ST7, ACHE, RCHY1, ABRAXAS1, DYNC2I1, MARS1, SLC2A3, ARMH3, WDR62, VASP, ZNF546, AGER, TRAPPC2, SOS2, DCAF6, SMC1B, MGA, DCAF4, SLC44A2, RPL18, LRRC8D, CUL1,
SATB2, ZNF506, VSIG10L, NONO, ZNF555, NOC3L, ZFP30, LOC100507071, MLLT3, MKRN1, ZNF431, EPB41L4A-AS1, ARMC8, ZNF844, IFIH1, LCA5L, MBOAT1, UBR2, AUNIP, KDM5C, BTRC, HCG11, MYB, MTF2, ELP3,
RNF5, IGBP1, ZNF7, BRWD3, NOL7, ZNF480, PROSER3, GUCA1B, OTUD5, WDR88, PIK3CA, GATA2, HOXB9, TESK2, IREB2, ZNF443, TRAPPC6B, ZNF563, ATG9B, DNMT3B, SNX32, ZNF251, ESYT1, ZNF507, EIF1B,
NDUFA5, MGST2, GSTO1, SNHG8, GTF2H4, C21orf58, SCYL2, CARS1, STING1, SUPT5H, LIAS, USP18, EPS15, ZKSCAN8, SNHG7, NRL, ADPRM, MAP3K5, RNGTT, SLC18A2, ZNF862, HNRNPA1P10, AARS1, SWT1, MED25,
PRRC2A, GTF3C3, PLRG1, EIF3H, CPSF2, ANKRD27, CNOT8, STAG3, NPAS1, CBY3, YBEY, ZNF876P, METAP1D, RNF44, RANBP9, FNBP1, TFRC, HBS1L, FKBP8, PLAGL1, ZRANB1, AKAP3, PIGA, ZMYND8, ACTMAP,
SLX9, DTX3L, LNP1, RAD21, CNST, RPS12, LINC01347, ZNF69, HELZ2, CDK7, ABCA11P, DNAJC28, LMBR1, TRIB3, SNHG1, MBTD1, TOP2B, ZFHX2, ZNF155, AKAP8L, PCBP1-AS1, NOB1, OXA1L, PHF1, H1-2,
SHPRH, GAR1, PPIL1, RNF41, STAT1, ABCD4, USP11, ADCY10P1, PTP4A3, PGBD2, ZNF430, NDUFAF4, SCAF4, RNF31, CYP2R1, CCNE1, UBXN8, WDR25, PAK1IP1, ZNF780B, ZNF674-AS1, UBE2V1, LOC100507053, NBAS, LOC439994,
TMCC1-DT, FMC1, ZNF234, ORC3, DDX24, LINC01140, COL2A1, NOS3, NSUN6, CCT8, ROPN1L, PSTPIP2, HEATR5B, CSNK2B, LAPTM5, RBM43, PRAF2, ZNF17, APOBR, ZFAND3, ERICH1, HMGN1, ANKLE1, ARID3C, PDCD11,
CHFR, NBDY, ZHX1, WDR27, VRK1, ABCB8, GPATCH2L, ZBTB9, MAGED2, SPIN2A, ZNF732, TMEM140, ZNF780A, PSMD8, MRPL2, ZNF670-ZNF695, ZNF816, DIPK1B, CFAP210, FAM120B, HPS1, WDR46, ADCY7, BLVRB, ALDH5A1,
ACAD11, AP4S1, ZNF696, FERMT3, CCNG1, ZNF227, ACRBP, HAUS5, PARP9, TMOD1, PHKA2, KDM6B, ANKRD46, CDC40, NEMF, C20orf96, CEP85L, LOC642852, LOC401127, ZNF91, TIMM50, PIK3C3, WDR89, ATF1, PVT1,
CPED1, IL27RA, CCER2, EXOC4, TCEA1, IGF2BP1, FOXO4, PTCD3, ENY2, MATK, RHCE, MARK3, VPS26C, ZNF721, IQGAP2, UTP23, AREL1, OGA, PTAR1, TPST2, TBP, ZFAND1, TRMT11, IFITM2, POU6F1,
PSMG4, EIF4EBP1, LY6E, EXOSC1, ZNF562, ZFAT, DNAAF3, DDX60L, TENT2, H4C8, TAF8, ZC3H8, EEF2, ZNF253, KRABD4, METTL2B, FBXO7, POGLUT1, ZFAS1, TMEM217, ABCA17P, ZNF641, UXT-AS1, PTOV1-AS1, H2BC18,
GCNA, R3HDM4, INTS10, ARMC6, NEO1, SLC37A1, DCP2, NHEJ1, TTC8, YJEFN3, POT1, PPP1R15A, ALKBH1, MARCHF5, PSMC4, MYLIP, PARP10, SDHAF4, ZNF628, GAS5-AS1, SLC38A5, APOBEC3D, RPS5, FBXO10, POLR1C,
POLR2I, CC2D2B, TTI2, SH3BGRL, RAD21-AS1, BRAP, TMEM70, MCAM, KCNIP2-AS1, PPP2R3C, GNL1, GRIPAP1, PRDM15, SUGP1, LRIG2, ZNF200, EIF3K, FRA10AC1, CEP135, TAF5, CD164, ZNF117, ABCF2, WHR1, SPATA9,
TBC1D23, USP24, GPHN, ZNF404, CCNY, RPL13A, SNRPA, ABCB9, CDT1, SPTLC2, ADCY10, COG6, QARS, MYC, SMIM8, STRN, HSF2, BTNL9, IFRD1, ARHGEF6, CHD5, KDM5B, ARV1, DOK1, LOC100129033,
LIMD2, SIRT5, ELK1, NRDE2, DNAJC16, GAD1, IGFLR1, FARS2, CWF19L1, RASSF1, THEMIS2, PPIL4, ARHGEF2, RNF139, RPS6KA3, EBAG9, GTPBP2, ELF1, GNRHR, RPL3, TIMP1, COX6B1, AP1S2, ZNF800, HOMEZ,
TXN2, ARG2, RBM26-AS1, TRMT1L, KIF17, ZBTB34, RAB3GAP1, ZNF225, E2F5, FIG4, R3HCC1L, UBE2L6, NPRL3, ZNF765, TIMM17B, XPNPEP1, SNPH, REEP4, MEST, PTGS1, RWDD2B, ZNF551, ZNF600, LRTM3, MTO1,
ZNF778, HIC2, XPO5, SMIM7, RB1CC1, SAXO6, STARD7-AS1, ITGA9, TSTD2, CFLAR, LTN1, SND1, MAF1, ZXDB, LOC100506379, RIGI, ZNF675, SAMHD1, NT5M, TSGA13, GPSM3, URB1, PROZ, INSRR, MRAP,
PHKA2-AS1, USP4, TPT1-AS1, CHCHD3, PLTP, ZNF776, GNL3L, MKLN1, DNAH14, TRMT1, NOP53, TRIM21, NEK9, PPP5D1P, MTA1, BTF3L4, ABCA7, KIRREL2, DPH3, TSEN15, DACT3, PTPRA, ZBTB48, ASF1A, METTL17,
SNHG33, PSAT1, GARS1, LOC100289495, LAS1L, TWNK, TBCB, GATAD2A, JADE3, AGK, ETV6, OAS3, BCL2L2-PABPN1, CCDC28A, NIPSNAP3B, RPL28, NEURL1, YY1, QNG1, SNX5, NCKAP1L, FKBPL, MAN2B1, SCARF1, GGA1,
RP2, TTLL3, KLHDC8B, SMAP1, FANCM, PEX7, TFPI, ANKRD19P, NUP54, WASF1, PPP3R1, DDX49, CELA2B, RDH12, AGO4, XRCC1, TRIT1, RNF220, DNAJC12, LOC285819, SAXO4, GRK3, DCAF5, LOC100506354, FAM20B,
LOC100287329, LYRM7, ZNF692, ZNF233, DDI2, PPP4R3A, BAG4, SPC24, LOC100130219, ZNF174, LOC285074, MMS19, GTF2H3, ZNF839, ZNF530, CITED2, PLCB2, PARS2, SCARNA9, CRNKL1, RPS19, FYN, H2BC8, FLJ32255, RPL32P3,
NPHP3-ACAD11, MYO1F, FAM78A, VWCE, ENTPD1-AS1, RSBN1, ATP13A1, DOCK11, ZNF81, MED30, CA5BP1, RBM38, CYB5R4, LEPROT, STRN4, METTL22, ALKBH6, RPA2, FAM171A1, SEC63, LOC100130705, PHF8, KIZ, CENPT, PABPN1,
WDR36, HDAC2, ARSG, DLX1, SLC4A5, PPP2R5C, MARS2, KAT8, SELENBP1, LOC100506071, RGS10, PHACTR2, DICER1, YARS1, CMIP, GSTZ1, SEL1L, NHLRC4, RPS29, MSH4, ANKRD31, E2F6, INHBE, RAD9B, ZNF250,
TBC1D25, ZNF263, MRPL45, LINC01530, RHOT1, ERMAP, C6orf62, STMP1, TEX19, ACKR2, ARMC1, UBA6, TLN1, TOP1, PPIL3, ZNF718, MLLT10, BCL2L11, TCAP, RNF146, TXLNG, NQO2, CMTR1, LYN, H2BC4,
PEDS1-UBE2V1, RASGRP4, LOC100131564, TNKS, COCH, SLC30A6, SEC31B, SAMD9, MAGED1, KIFAP3, PCMTD2, MSH5, TBC1D15, TOMM20L, NOL8, TNFSF13B, ZFAT-AS1, VCPIP1, MTMR14, ZSCAN9, ACVR2B, HMBOX1, GSPT2, IFT38, SDSL,
SPMIP4, GPALPP1, F2R, NFATC4, LONP1, PRH1, KLHL15, DYM, DCAF13, LRFN1, FOXO3B, ZNF182, MSH5-SAPCD1, TRMT13, BAG6, GPCPD1, TTC17, ATP2A3, USP9X, MFGE8, FAM216A, EIF2AK2, MAST4, VPS13D, MLH1,
ABCB10, IFIT2, IMPDH2, UBOX5-AS1, ST7-AS1, SNHG15, DFFB, ZNF317, MYH3, ABCF1, ZCCHC4, NAA80, POLR3E, HLA-E, UBR4, ZNF16, PHF3, CAPNS1, PUDP, QRSL1, JAZF1, IRF9, MRPS31, ELOVL5, SUSD1,
PFKL, SUMO3, AKNA, MRPL45P2, OSGEP, GAS5, BOLA3-DT, MED12L, MED20, ZNF714, SGF29, PLAC8L1, YIF1B, CCND3, COPS2, SNORD119, RHOG, DNAAF4-CCPG1, ZNF550, MORC2-AS1, LOC100507306, HIPK1, ZNF510, TBC1D32, EIF2D,
CENPC, CSPP1, LOC286367, TPP2, ZNF75A, ZSCAN30, RPL10A, ELAPOR2, STAR, TECTA, JARID2, REM2, FADS2, ZNF267, GPATCH11, SCARNA27, THOC2, CLCN5, PHACTR1, LINC01061, RPS9, TRIM24, PFKFB1, RNF38, APEX2,
GPBP1L1, EPM2A, CCPG1, ARHGEF12, DEAF1, DICER1-AS1, OSBPL8, RMND5A, NPM3, TAF2, GTF3C5, IFNAR1, OARD1, EFCAB12, ZSCAN12, CPSF3, SLTM, LIMS1, ZKSCAN3, FAXDC2, WDR11, VPS16, LOC100507373, UBR5, MIB1,
SPG11, WDR44, LINC00921, PPP1R8, ZNF273, PIKFYVE, CLIC2, PLPPR3, TMEM242, XPO4, METTL14, HACE1, ANKRD13C-DT, ZNF624, NIPSNAP3A, EIF3L, CCDC59, ERVK3-1, CASTOR3P, ATP6V0E2-AS1, CHEK2, ZMYND12, PISD, ENG, GOLGA7,
SLC48A1, ZNF496, ZFYVE26, HERC2P2, TSPOAP1-AS1, IQCH, TEC, MAOA, RPL37A, SLIRP-OT1, TMEM88, PMAIP1, CDK8, CHAC1, ZNF615, TGS1, MINAR1, C12orf76, TGFB1, DDIT4, TET1, CDK19, ASAP1, FXYD5, EIF3M,
KATNA1, PIGN, RLIG1, ARL4A, PEAR1, DOK3, UBA52, VGF, LOC100291105, PPP2R2A, CFAP69, HESX1, NUS1, HYAL3, WARS2, C2orf42, VPS28, MRPS18C, SYNCRIP, ZNF28, USP33, MTHFD1L, EPRS1, TOP1P1, HLTF,
RUNDC3B, AMPD3, TRAF3IP2-AS1, RASGRP3, ZNF160, CNN1, SCOC-AS1, ICAM3, NFATC3, SIK3, MAML3, NIBAN1, TRMT10A, NLK, SLC11A1, LOC100130157, C1orf52, ZNF324, VTA1, RPL34, FRAT1, CIMIP2B, EYA3, CTSW, SDAD1,
RBM25, MXD1, RIMS3, SPACDR, TNFAIP8, HSD17B6, CEP85, FAM8A1, CCDC17, ATG14, ARID3A, RPS20, L3MBTL3, MTREX, NUDCD1, MIR4685, SEMA6C, APOBEC3C, EIF2S2, TMCO6, KDM4A, CD72, ITGB1BP2, CYREN, ATP6AP1L,
BRD8, BSDC1, SH3BGR, RPGR, SLC8A2, CLDN15, CHD2, CYTH2, CEP57, FBXL20, TTC9C, NKPD1, RPS18, THOC5, GTF2B, AMHR2, FCGRT, CSRNP1, RPP40, ZBTB11, MIR4639, ARID1B, SSBP1, TOB2P1, UNC5B,
NMD3, QKI, DNHD1, ZNF271P, KSR1, OFD1, CWC22, VPS13B, ATP6V0A1, ELAC1, ISYNA1, GCA, ZNF226, DEPDC4, RIDA, SON, C1QL3, HMGN5, ZNF304, EEFSEC, PGPEP1, CDIN1, PPP1CC, PKDREJ, SESN2,
SRP54, GALM, CELF5, ACBD7, CFAP410, SLC25A42, ZNF653, PROS1, BOP1, TOX4, PPFIA3, INTS12, RMND1, KCNH4, NARS1, SNRNP48, SNORD35B, LOC100507462, FUNDC1, COQ8A, MED6, GTF3C6, ZNF512, MADD, ABHD5,
AP2A1, ZNF738, GNAI1, RPF2, SFT2D1, ZNF749, NLRP9, THG1L, HUWE1, ZC3HAV1L, ZNF814, NOAZFP, SIN3A, CBLL1, PLPPR2, CPOX, FAM86HP, MAPKAPK2, RAC2, FABP6, IGFBP2, LARP1, MCMDC2, LOC284837, ZNF124,
PLXND1, TFDP2, TRAPPC6A, RANBP17, STOM, ZCWPW1, PDLIM1, RPL32, DDX3X, FAH, NATD1, CFLAR-AS1, MYCBP2, CAT, CATSPERG, ZBTB32, FOXO1, ACTR1A, IQCB1, POLR3GL, HACL1, ZNF613, CCAR1, LAMTOR3, GEMIN7,
SUPT20H, KPNA5, PAPOLA, TTK, CDRT4, LRRC37A3, DPH5, RB1, SP100, USP19, STK35, LOC100653137, PRPF39, DDX60, MT-CO2, C10orf143, SLC10A7, DHX35, ANP32B, ADNP2, HERC2P10, ZDBF2, HELQ, RMP64, LOC100507557,
LOC81691, RTRAF, WDR74, PRMT2IP, ZKSCAN8P1, POLR1D, GTPBP1, MARF1, GOT1, KIF2A, ECHDC1, ARR3, RFXAP, PUM1
